sex reversal
Mus musculus, Mouse Genome Informatics, Mammalian Phenotype annotations of single-gene genotypes

development of the reproductive system is inconsistent with the chromosomal sex

Identifier: MP:0005652
Parent terms: is a abnormal sex determination
Child terms with annotated genes: secondary sex reversal (12); primary sex reversal (12)

Genes whose perturbation gives this phenotype (6):
- Lhx9 (LIM homeobox protein 9): Lhx9<tm1.1(cre/ERT2)Gan>/Lhx9<tm1.1(cre/ERT2)Gan> PMID:25112520
- Nedd4 (neural precursor cell expressed, developmentally down-regulated 4): Nedd4<Gt(XA209)Byg>/Nedd4<Gt(XA209)Byg> PMID:35075134
- Rsxr: Rsxr<129S1/Sv>/Rsxr<129S1/Sv> PMID:11091903; Rsxr<C57BL/6J>/Rsxr<C57BL/6J> PMID:11091903; Rsxr<129S1/Sv>/Rsxr<129S1/Sv> PMID:18458101
- Tcf21 (transcription factor 21): Tcf21<tm1Jrt>/Tcf21<tm1Jrt> PMID:15289436
- Arb2a (ARB2 cotranscriptional regulator A): Arb2a<Tg(Tyr)TpNpin>/Arb2a<Tg(Tyr)TpNpin> PMID:29311329
- Sry (sex determining region of Chr Y): X/Sry<POS> PMID:9383069

Further genes annotated to more specific terms (16):
- Amh (anti-Mullerian hormone)
- Amhr2 (anti-Mullerian hormone type 2 receptor)
- Ar (androgen receptor)
- Cbx2 (chromobox 2)
- Cyp11a1 (cytochrome P450, family 11, subfamily a, polypeptide 1)
- Fgf9 (fibroblast growth factor 9)
- Fgfr2 (fibroblast growth factor receptor 2)
- Gadd45g (growth arrest and DNA-damage-inducible 45 gamma)
- Gata4 (GATA binding protein 4)
- Map3k4 (mitogen-activated protein kinase kinase kinase 4)
- Nr0b1 (nuclear receptor subfamily 0, group B, member 1)
- Nr5a1 (nuclear receptor subfamily 5, group A, member 1)
- Ods (ocular degeneration with sex reversal)
- Wnt4 (WNT family member 4)
- Wt1 (WT1 transcription factor)
- Zfpm2 (zinc finger protein, multitype 2)
